Organism: Homo sapiens
Source: ChEA3 tissue library, adipose
Content: genes co-expressed with the factor in samples of this tissue

Co-expressed genes (300):
FCRL6, CD2, TBX21, SH2D1A, CX3CR1, KLRK1, GZMK, CTSW, TRBC2, TRGV10, PRF1, LCK, SLAMF6, CD8A, NKG7, GZMB, CD3D, GZMH, ITGAL, IL2RG, ITGB7, TRGC1, GPR174, NLRC3, THEMIS,
GZMA, CD5, TRBC1, KLRF1, IKZF1, SIRPG, CD247, GNLY, KLRB1, TRAT1, P2RY10, BTLA, MS4A1, PTPRC, KLRC4, TRAV13-1, CD48, TRBJ1-6, ERMN, FCRL3, TRAC, TRBV6-5, C11orf21, TRBV2, TRBJ1-5,
BCL11B, CLEC2D, UBASH3A, TRAF3IP3, TRAV4, SAMD3, PRKCQ, ZAP70, TRAV8-2, IL2RB, IL7R, TRGC2, CD8B, RASSF5, TRBV29-1, PATL2, TRAV17, GBP5, TRBV20-1, TRBV19, TRAV13-2, CXCR2P1, FYB1, DENND1C, TRAV9-2,
SH2D1B, NME8, TRAV8-6, ARHGAP30, PRKCB, DENND2D, TRBV5-1, LTB, DEF6, TRAV8-3, TRBV9, TRAV23DV6, TRBJ1-4, GFI1, TAGAP, LAX1, CD3E, TRBV7-2, SELPLG, CCR2, TXK, BIN2, SELL, TRBV18, KLRC4-KLRK1,
IPCEF1, TRAV12-2, TRAV19, TRAV2, NCR3, SLAMF1, RP11-277P12.6, TRAV14DV4, PLAC8, RASGRP1, NCR1, SNX20, TRAV21, LCP2, CYTIP, PYHIN1, CTB-133G6.1, GPSM3, TRAV24, TRBV6-1, TIGIT, TRAV29DV5, TRBV12-3, TMC8, TRAV20,
TRAV12-3, TRBJ1-3, TRAV26-1, TRAV3, STAP1, SKAP1, IGHV1OR15-1, RP11-294C11.4, TRAV12-1, CD40LG, GIMAP2, ICOS, TRBV3-1, BTN3A1, HCLS1, DTHD1, MYBL1, TRBV6-2, TRDV1, TRAV1-2, TRAV25, SIT1, FCRL1, CTLA4, TRAV22,
LEF1, XCL2, GCSAM, SEPTIN6, FAM30C, ITK, NUP210, JAML, TTC24, RGS18, KIF21B, PDE7A, CASP1P2, GAPT, EVI2B, MAL, CD53, TRBV30, TRAV38-1, HMGB3P32, TRAV6, ARHGAP25, TRBV5-4, TRAV16, TRBV7-8,
TRAV8-1, TRAV8-4, CEACAM21, TRAV5, PIM2, JAKMIP1, CXCR4, MSL3, GPA33, TRBJ1-2, RIPOR2, TRAV1-1, NAPSB, CD19, TRBV5-6, SEMA4D, WAS, RP11-75L1.2, HSH2D, KLRC2, LY75, TRBJ1-1, RP11-327P2.7, PTPN7, MAP4K1,
GIMAP7, CD244, TRAV36DV7, TRBV14, CLEC1B, SPATA13, TRBV23-1, S1PR5, CERKL, TMEM71, RASAL3, CD28, GPR171, FAM78A, CLEC17A, TRBV15, GIMAP5, CD79A, CCR7, FTH1P22, TRBV4-1, SLA2, TIPE2, TCL1A, GPR15,
CD79B, CCR12P, CCR5, GVINP1, TRDV2, TRAV26-2, MGAT4A, SLFN14, SLAMF7, ARHGDIB, PARP8, IGLV3-12, CD300LF, CASP1, TRAV10, ARRDC5, EVI2A, ARHGAP9, TRBV11-1, RCSD1, HLA-DOB, WIPF1, KIR3DS1, CARD11, SPOCK2,
ACRBP, HBB, STAT4, P2RY8, CAMK4, HEATR9, CASP8, TRAV35, RESF1, CD37, PRPF38B, TRBV10-3, CLEC7A, RP11-1094M14.8, GIMAP4, RP13-93L13.1, GMFG, AC079325.6, RASGRP2, TRAV27, B2M, RP3-477M7.5, IRAG2, TRBV6-6, RBL2,
RP11-488L18.4, TRBV7-9, JAK3, ANKRD49, NFE2, VAMP1, CD22, LST1, TRAF1, CYLD, TRAV38-2DV8, HSPE1P18, CDC42SE2, LTA, ETS1, CD6, TRBV24-1, CORO1A, TRBV4-3, ST6GAL1, IGHJ3P, CD300E, FCGR3A, SERPINA1, KLRC1

Transcription factor: EOMES (eomesodermin)
